Organism: Homo sapiens
Source: Gene Ontology annotations
Aspect: biological process
Evidence codes: IDA direct assay

Genes annotated directly (1):
- MIR21 (microRNA 21): involved in, IDA PMID:22034194

GO term: negative regulation of aortic smooth muscle cell differentiation
Any process that stops, prevents or reduces the frequency, rate or extent of aortic smooth muscle cell differentiation.
Identifier: GO:1904830
Synonyms: down regulation of aortic smooth muscle cell differentiation; down-regulation of aortic smooth muscle cell differentiation; downregulation of aortic smooth muscle cell differentiation
Parent terms: is a regulation of aortic smooth muscle cell differentiation; is a negative regulation of vascular associated smooth muscle cell differentiation
Regulates: negatively regulates aortic smooth muscle cell differentiation
